Organism: Mus musculus
Source: Alliance of Genome Resources disease annotations
Evidence codes: IEA electronic annotation

Associated genes (1):
- Prom1 (prominin 1): implicated via orthology, IEA based on PROM1 (Hsa)

Disease: retinal macular dystrophy 2
A retinal macular dystrophy characterized by slowly progressive ''bull's eye'' maculopathy, mild visual impairment, and central scotomata that has material basis in heterozygous mutation in the PROM1 gene on chromosome 4p15.32.
Identifier: DOID:0070517
Synonyms: MCDR2; retinal macular dystrophy type 2
Parent terms: is a retinal macular dystrophy
